Gene set: hsa-miR-4802-5p
Species: Homo sapiens
Database: Harmonizome dataset TargetScan Predicted Nonconserved microRNA Targets
Link: http://www.targetscan.org/cgi-bin/targetscan/vert_70/targetscan.cgi?mirg=hsa-miR-4802-5p
Set type: microRNA
Association: target gene-microRNA associations predicted using nonconserved miRNA seed sequences
Measurement: association by computational motif search

Genes (401):
PTPRQ, AGBL1, NMT2, RGS5, HGF, PEAK1, TFAP2D, GDPD4, RSL1D1, GCLM, MAT2B, TTI2, OTUD7B, MBNL3, KCNG3, BAX, SMS, GALP, CCNA1, RBMX, SPAG1, WASF1, CLDN18, CIMIP6, HMGN4,
SP4, STX7, CHD6, MAPDA, FILIP1L, PUDP, APLN, NEK1, ESRRG, TREM1, BTN2A2, CXADR, ZNF33B, VAMP4, GLYAT, ASB8, ZNF396, CARTPT, ARLN, PRPF38B, CGN, PSMD10, MPP2, POFUT2, ELOVL7,
RFX5, CCL4, LOC100287036, MPZL2, NSFL1C, TFR2, SP100, HTR1F, CAAP1, DCLK1, GNGT2, ABCA4, VAMP8, CCNC, TMX3, C19orf53, BTN1A1, ZFYVE16, LCE1E, ACSM2A, RAB38, ZNF333, MXRA7, SIPA1L1, TMUB2,
PAK5, CCL4L1, RAD18, CA5B, CCL4L2, LEKR1, NR6A1, PYROXD2, CLEC1A, C16orf46, GLUD2, HEMK2, SLC35A2, SF3A3, DLGAP2, SLA2, RREB1, ACSM5, SFXN3, CLLU1, FBXO41, SCAI, TCEAL8, MEIS2, OSR1,
ATP6V0E1, ORMDL2, NSG1, P2RX1, DMRTB1, ZNF74, RNF13, GREM2, ZNF664, OR11H2, KCNJ13, CIP2A, SERPINE3, SLC35G1, CXorf49B, BCL9, LAMA1, SERPINB8, WNT16, PASD1, RAB6B, HGSNAT, KALRN, CXorf49, ATP5F1C,
FREM2, HAND1, HAUS3, OR2H1, ABCD4, RFC3, IFI44L, VWC2, PRSS33, HIP1, ENDOU, SERP2, CAPN14, ZNF202, VPS4B, CCL11, RND2, SPTBN1, CWH43, PGK1, TMEM207, GRHL2, SAT1, C6orf89, RBMY1A1,
SELENOI, ATG7, BNC2, RBMY1J, TMED10, BTBD7, GAPVD1, RBMY1D, RBMY1E, RBMY1F, RBMY1B, LINC02875, PER3, CAND2, IFNA17, EIF5, ZBTB26, ZYG11B, SOWAHA, USO1, YTHDC1, TMEM132E-DT, HOMER1, MAOB, NOD2,
PLAGL2, PCBP2, PRICKLE2, STOM, ZKSCAN7, SLC46A1, AURKA, LEPROTL1, CDX1, ZNF518A, NAV3, OPRM1, EXOSC6, ZSWIM5, UTP11, RAB39A, FBXO21, DLX6, SMIM7, CHD1, PPP2R5D, CYP2C18, LILRA4, NUP98, IFT52,
CDC23, HNRNPUL1, CNTD1, HRH2, DZIP3, NAGA, FTMT, HEY2, MARK1, VPS13C, ZNF568, UNG, CCNE2, PLP2, ATAD2B, ZNF776, HECTD3, ZPBP2, PLEKHG2, ABR, MRPL9, PTAFR, SENP8, SCARB2, DNMT3B,
RHOU, EBF3, CASQ2, CCDC120, ZYG11A, PKIA, ENO2, RAB39B, MTM1, PTGDR, PAXBP1, GTPBP1, CD80, IGF2BP1, IFT70A, KYAT1, RNF103-CHMP3, TMTC2, FGB, FSTL5, DISC1, DCAF4L1, VAV3, PATE4, SNX16,
QRICH1, NDUFS2, CA10, DLGAP1, DNAJC12, TDRD6, ZBED11, CHMP3, NCAPD2, CLDN8, RAB3B, PPP2R2A, ARL5B, EPPIN, ZP4, GCH1, HLA-DQA1, PTPRU, NAP1L1, MATCAP2, SEPTIN3, TMED5, SELPLG, CYTH4, RIPK2,
ICAM1, PPP2R2C, SP110, SEC61A1, DLGAP4, TMEM71, ERC2, RNF4, LRRN4CL, RHBDD1, RAD51B, PDE5A, SLC41A2, RABGEF1, WDTC1, MIS18A, FIBIN, BTBD9, SIM2, SOX17, KCTD21, ANGPT1, RASGRP1, CASP14, RRH,
CDK4, GPATCH1, SRP72, USP48, SASH1, SMARCC2, HTATSF1, KLHL30, C1QTNF2, SMR3B, FAF2, DZIP1, SYDE1, ARHGEF15, ZNF211, ACRV1, RSPO4, MPIG6B, KIAA1549L, ASCC1, KCNJ2, DUOX2, CHD8, NDFIP1, C5AR1,
TBCK, TLR6, RGS7, KLHDC3, SLC9A9, ZNF212, NRSN2, DUSP14, SH3BGRL3, CCDC102B, RIBC1, CC2D2B, HMGXB4, OXSR1, ATRX, FKBP4, PSMB5, PPP3CB, AZI2, ARF3, BMP7, FAM180A, TCEAL6, ZSCAN29, OR7D2,
OC90, TTC13, CAMK2N2, SCP2, MAST3, POFUT3, SUOX, NLGN2, OPALIN, JRK, MPDU1, CEP126, HSH2D, SCARA5, CER1, LMTK3, WDR33, ZC3H12A, AP1S2, PTPRO, ENAM, TAFA2, CAPN3, PDZD7, SYTL5,
TMED2, MAGEB4, PWWP3B, WSCD1, GTF3C4, STK4, SEC14L2, OAZ1, CXCR6, TMEM106B, ZNF367, MFN1, ANKRD13A, WBP1L, ARAF, KCTD6, NFAT5, PCGF6, MOB3C, ALG9, GPR15LG, KLF11, CYP2C9, KLK12, ZNF329,
RNF181
